Organism: Drosophila melanogaster
Source: Gene Ontology annotations
Aspect: biological process
Evidence codes: HDA high-throughput direct assay; IBA biological aspect of ancestor; IC inferred by curator; IDA direct assay; IEA electronic annotation; IMP mutant phenotype; ISS sequence or structural similarity

Genes annotated directly (65):
- acj6 (abnormal chemosensory jump 6): involved in, IDA PMID:20371823
- Amt (Ammonium transporter): involved in, IMP PMID:25412082; IMP PMID:34111404
- ATP8B (ATPase 8B): involved in, IMP PMID:24651716
- Cam (Calmodulin): involved in, IDA PMID:24661599
- CG42260 (uncharacterized protein): involved in, IMP PMID:31625196
- Ir25a (Ionotropic receptor 25a): involved in, IMP PMID:21220098; IEA
- Ir75a (Ionotropic receptor 75a): involved in, IDA PMID:21220098; IMP PMID:27776356
- Ir76a (Ionotropic receptor 76a): involved in, IDA PMID:21220098
- Ir76b (Ionotropic receptor 76b): involved in, IDA PMID:21220098; IEA
- Ir84a (Ionotropic receptor 84a): involved in, IDA PMID:19135896; IDA PMID:21220098; IMP PMID:21964331
- Ir8a (Ionotropic receptor 8a): involved in, IMP PMID:21220098; IEA
- Ir92a (Ionotropic receptor 92a): involved in, IDA PMID:19135896; IMP PMID:23509267
- Or10a (Odorant receptor 10a): involved in, HDA PMID:16615896; IDA PMID:30280229; IBA
- Or19a (Odorant receptor 19a): involved in, HDA PMID:16615896; IBA
- Or19b (Odorant receptor 19b): involved in, ISS; IBA; ISS PMID:14608037
- Or1a (Odorant receptor 1a): involved in, IDA PMID:21857978; IBA
- Or22a (Odorant receptor 22a): involved in, HDA PMID:16615896; IC PMID:24661599; IBA
- Or22b (Odorant receptor 22b): involved in, IBA
- Or23a (Odorant receptor 23a): involved in, HDA PMID:16615896; IBA
- Or2a (Odorant receptor 2a): involved in, HDA PMID:16615896; IBA
- Or30a (Odorant receptor 30a): involved in, IMP PMID:15882644; ISS; IBA
- Or33a (Odorant receptor 33a): involved in, IC PMID:24661599; IBA
- Or33b (Odorant receptor 33b): involved in, HDA PMID:16615896; IBA
- Or33c (Odorant receptor 33c): involved in, IMP PMID:15748842; IBA
- Or35a (Odorant receptor 35a): involved in, HDA PMID:16615896; IBA
- Or42a (Odorant receptor 42a): involved in, IMP PMID:15882644; ISS; IBA
- Or43a (Odorant receptor 43a): involved in, HDA PMID:16615896; IBA
- Or43b (Odorant receptor 43b): involved in, IDA PMID:20530374; IBA
- Or45a (Odorant receptor 45a): involved in, IMP PMID:15882644; ISS; IBA
- Or45b (Odorant receptor 45b): involved in, IMP PMID:15882644; ISS; IBA
- Or46a (Odorant receptor 46a): involved in, IMP PMID:25116610; IBA; IEA
- Or47a (Odorant receptor 47a): involved in, HDA PMID:16615896; IC PMID:24661599; IBA
- Or47b (Odorant receptor 47b): involved in, HDA PMID:16615896; IBA
- Or49a (Odorant receptor 49a): involved in, IMP PMID:15882644; ISS; IBA
- Or49b (Odorant receptor 49b): involved in, HDA PMID:16615896; IBA
- Or56a (Odorant receptor 56a): involved in, IDA PMID:24661599; IBA
- Or59a (Odorant receptor 59a): involved in, IMP PMID:15882644; IBA
- Or59b (Odorant receptor 59b): involved in, HDA PMID:16615896; IBA
- Or59c (Odorant receptor 59c): involved in, IBA
- Or63a (Odorant receptor 63a): involved in, ISS; IBA; IEA
- Or65a (Odorant receptor 65a): involved in, HDA PMID:16615896; IBA
- Or67a (Odorant receptor 67a): involved in, HDA PMID:16615896; IBA
- Or67b (Odorant receptor 67b): involved in, IMP PMID:15882644; ISS; IBA
- Or67c (Odorant receptor 67c): involved in, HDA PMID:16615896; IBA
- Or67d (Odorant receptor 67d): involved in, IMP PMID:24623773; IBA
- Or69a (Odorant receptor 69a): involved in, ISS; IBA; IEA
- Or71a (Odorant receptor 71a): involved in, IBA; IEA
- Or74a (Odorant receptor 74a): involved in, IMP PMID:15882644; ISS; IBA
- Or7a (Odorant receptor 7a): involved in, HDA PMID:16615896; IDA PMID:30280229; IBA
- Or82a (Odorant receptor 82a): involved in, HDA PMID:16615896; IBA
- Or83c (Odorant receptor 83c): involved in, IMP PMID:24623773; IMP PMID:24821794; ISS; IBA
- Or85a (Odorant receptor 85a): involved in, HDA PMID:16615896; IBA
- Or85b (Odorant receptor 85b): involved in, HDA PMID:16615896; IDA PMID:20147286; IBA
- Or85c (Odorant receptor 85c): involved in, IMP PMID:15882644; ISS; IBA
- Or85e (Odorant receptor 85e): involved in, IMP PMID:15748842
- Or85f (Odorant receptor 85f): involved in, HDA PMID:16615896; IBA
- Or88a (Odorant receptor 88a): involved in, HDA PMID:16615896; IBA
- Or94a (Odorant receptor 94a): involved in, IMP PMID:15882644; ISS; IBA; IEA
- Or94b (Odorant receptor 94b): involved in, IMP PMID:15882644; IDA PMID:30280229; IBA; IEA
- Or98a (Odorant receptor 98a): involved in, HDA PMID:16615896; IDA PMID:30280229; IBA
- Or9a (Odorant receptor 9a): involved in, HDA PMID:16615896; IBA
- Orco (Odorant receptor co-receptor): involved in, IDA PMID:20147286; IMP PMID:24623773; IDA PMID:24661599; IMP PMID:26416146; 1 more
- Rh50 (Rh50): involved in, IMP PMID:34111404
- Snmp1 (Sensory neuron membrane protein 1): involved in, IMP PMID:24623773
- TkR99D (Tachykinin-like receptor at 99D): involved in, IMP PMID:19625621

Genes annotated directly: involved in, ISS; IBA (10):
- Or13a (Odorant receptor 13a)
- Or22c (Odorant receptor 22c)
- Or24a (Odorant receptor 24a)
- Or42b (Odorant receptor 42b)
- Or65b (Odorant receptor 65b)
- Or65c (Odorant receptor 65c)
- Or83a (Odorant receptor 83a)
- Or85d (Odorant receptor 85d)
- Or92a (Odorant receptor 92a)
- Or98b (Odorant receptor 98b)

Genes annotated directly: involved in, IEA (4):
- Gr21a (Gustatory receptor 21a)
- Ir64a (Ionotropic receptor 64a)
- Ir75b (Ionotropic receptor 75b)
- Ir75c (Ionotropic receptor 75c)

GO term: detection of chemical stimulus involved in sensory perception of smell
The series of events involved in the perception of smell in which an olfactory chemical stimulus is received and converted into a molecular signal.
Identifier: GO:0050911
Synonyms: perception of smell, detection of chemical stimulus; perception of smell, sensory detection of chemical stimulus; perception of smell, sensory transduction of chemical stimulus; sensory detection of chemical stimulus during perception of smell; sensory detection of scent; sensory detection of smell
Parent terms: is a detection of chemical stimulus involved in sensory perception; part of sensory perception of smell
